Organism: Rattus norvegicus
Source: miEAA, GO Annotations indirect mature

microRNAs (2):
rno-miR-146a-5p, rno-miR-351-3p

microRNA set: myeloid dendritic cell differentiation (GO:0043011)
